SRGN (Homo sapiens): relations recorded in curated interaction databases

SRGN interacts with ALB (HPRD) [PMID 4062880]; BAG6 (BioGRID) [PMID 21900206]; CCL3 (HPRD) [PMID 8613703]; CD44 (HPRD) [PMID 9334256]; CEP70 (IntAct/BioGRID) [PMID 21900206]; CRELD2 (IntAct) [PMID 21900206]; FHL3 (IntAct/BioGRID) [PMID 21516116]; GZMB (IntAct/BioGRID/HPRD) [PMID 10228010, 11911826, 12388539]; MMP9 (IntAct) [PMID 23601700]; NCALD (IntAct/BioGRID) [PMID 32296183]; PEX12 (IntAct/BioGRID) [PMID 32296183]; PF4 (HPRD) [PMID 8613703]; PRF1 (IntAct) [PMID 11911826]; PRNP (BioGRID) [PMID 36543142]; PSRC1 (IntAct/BioGRID) [PMID 21900206]; SGTA (IntAct/BioGRID/HPRD) [PMID 16189514, 25416956, 32296183]; SGTB (IntAct/BioGRID) [PMID 32296183]; UBQLN1 (IntAct/BioGRID) [PMID 25416956, 32296183]; UBQLN2 (IntAct/BioGRID) [PMID 32296183]; UBQLN4 (IntAct/BioGRID/HPRD) [PMID 16713569]; UBR4 (IntAct/BioGRID) [PMID 21900206]; VCAN (IntAct) [PMID 23601700]; ZFC3H1 (IntAct/BioGRID) [PMID 26496610].